Organism: Mus musculus
Source: Gene Ontology annotations
Aspect: biological process
Evidence codes: IEA electronic annotation; IGI genetic interaction; IMP mutant phenotype

Genes annotated directly (10):
- Adamts9 (ADAM metallopeptidase with thrombospondin type 1 motif 9): involved in, IMP PMID:20096780
- Col14a1 (collagen, type XIV, alpha 1): acts upstream of or within, IMP PMID:22906538
- Gata4 (GATA binding protein 4): acts upstream of or within, IGI with Tbx5 (results in development of heart) PMID:19084512
- Kcnj11 (potassium inwardly rectifying channel, subfamily J, member 11): acts upstream of or within, IGI with Kcnj8 PMID:16501027 | involved in, IEA
- Kcnj8 (potassium inwardly-rectifying channel, subfamily J, member 8): acts upstream of or within, IGI with Kcnj11 PMID:16501027 | involved in, IEA
- Mbd2 (methyl-CpG binding domain protein 2): involved in, IEA
- Mbd3 (methyl-CpG binding domain protein 3): involved in, IEA
- Ppp1r13l (protein phosphatase 1, regulatory subunit 13 like): acts upstream of or within, IMP PMID:15661756
- Tbx5 (T-box 5): acts upstream of or within, IGI with Gata4 (results in development of heart) PMID:19084512
- Zmpste24 (zinc metallopeptidase, STE24): acts upstream of or within, IMP PMID:27799555

Further genes annotated to more specific terms (61):
- Bcl2l13 (BCL2 like 13)
- Bmp10 (bone morphogenetic protein 10)
- Bmpr1a (bone morphogenetic protein receptor, type 1A)
- Ccm2l (cerebral cavernous malformation 2-like)
- Chd7 (chromodomain helicase DNA binding protein 7)
- Col11a1 (collagen, type XI, alpha 1)
- Ctnnb1 (catenin beta 1)
- Dll4 (delta like canonical Notch ligand 4)
- Dsg2 (desmoglein 2)
- Dsp (desmoplakin)
- Ednra (endothelin receptor type A)
- Eng (endoglin)
- Epo (erythropoietin)
- Epor (erythropoietin receptor)
- Fgfr2 (fibroblast growth factor receptor 2)
- Fkbp1a (FK506 binding protein 1a)
- Foxc1 (forkhead box C1)
- Foxc2 (forkhead box C2)
- Foxh1 (forkhead box H1)
- Hand1 (heart and neural crest derivatives expressed 1)
- Heg1 (heart development protein with EGF-like domains 1)
- Hey1 (hairy/enhancer-of-split related with YRPW motif 1)
- Hey2 (hairy/enhancer-of-split related with YRPW motif 2)
- Id2 (inhibitor of DNA binding 2)
- Irx3 (Iroquois related homeobox 3)
- Isl1 (ISL1 transcription factor, LIM/homeodomain)
- Klk1b1 (kallikrein 1-related peptidase b1)
- Lrp2 (low density lipoprotein receptor-related protein 2)
- Ly6e (lymphocyte antigen 6 family member E)
- Med1 (mediator complex subunit 1)
- Mybpc3 (myosin binding protein C, cardiac)
- Myh6 (myosin, heavy polypeptide 6, cardiac muscle, alpha)
- Myh7 (myosin, heavy polypeptide 7, cardiac muscle, beta)
- Myl2 (myosin, light polypeptide 2, regulatory, cardiac, slow)
- Myl3 (myosin, light polypeptide 3)
- Naglu (alpha-N-acetylglucosaminidase (Sanfilippo disease IIIB))
- Nkx2-5 (NK2 homeobox 5)
- Nog (noggin)
- Notch1 (notch 1)
- Nrg1 (neuregulin 1)
- Pkp2 (plakophilin 2)
- Pou4f1 (POU domain, class 4, transcription factor 1)
- Prox1 (prospero homeobox 1)
- Ptcd2 (pentatricopeptide repeat domain 2)
- Rbpj (recombination signal binding protein for immunoglobulin kappa J region)
- Rxra (retinoid X receptor alpha)
- Ryr2 (ryanodine receptor 2, cardiac)
- Smad4 (SMAD family member 4)
- Smad7 (SMAD family member 7)
- Tbx3 (T-box 3)
- Tgfb1 (transforming growth factor, beta 1)
- Tgfb2 (transforming growth factor, beta 2)
- Tgfbr1 (transforming growth factor, beta receptor I)
- Tgfbr3 (transforming growth factor, beta receptor III)
- Tnnc1 (troponin C, cardiac/slow skeletal)
- Tnni1 (troponin I, skeletal, slow 1)
- Tnni3 (troponin I, cardiac 3)
- Tnnt2 (troponin T2, cardiac)
- Tpm1 (tropomyosin 1, alpha)
- Ube4b (ubiquitination factor E4B)
- Zfpm2 (zinc finger protein, multitype 2)

GO term: ventricular cardiac muscle tissue development
The process whose specific outcome is the progression of ventricular cardiac muscle over time, from its formation to the mature structure.
Identifier: GO:0003229
Synonyms: ventricular myocardium development
Parent terms: is a cardiac muscle tissue development
Child terms with annotated genes: His-Purkinje system development (6); Purkinje myocyte development (3); bundle of His development (5); ventricular cardiac muscle tissue morphogenesis (57)
